Relations of Homo sapiens NCF2 in MSigDB transcription factor motif sets, through Pathway Commons

NCF2 has its expression controlled by ETS2; ETV4; SPI1.